Mycosis Fungoides
Homo sapiens, miEAA, HMDD precursor

microRNAs (12):
- hsa-let-7a-2
- hsa-mir-223
- hsa-let-7f-2
- hsa-let-7a-3
- hsa-mir-326
- hsa-let-7a-1
- hsa-let-7d
- hsa-mir-155
- hsa-mir-93
- hsa-mir-92a-1
- hsa-mir-92a-2
- hsa-let-7f-1
